Organism: Rattus norvegicus
Source: Gene Ontology annotations
Aspect: biological process
Evidence codes: ISO sequence orthology

Genes annotated directly (1):
- Abca2 (ATP binding cassette subfamily A member 2): involved in, ISO

Further genes annotated to more specific terms (177):
Abi3, Acsl3, Actb, Actr3, Adam10, Agr2, Akap5, Akt1, Aldh7a1, Anxa13, Ap2m1, Appl1, Ar, Arf6, Arhgap44, Arhgef16, Arrb1, Atp2b4, Atp2c1, Bcl2l1, Cacna2d2, Cacng2, Camk2a, Camk2b, Camk2d,
Camk2g, Cdh1, Cdk5, Cib1, Clip3, Cln3, Cltc, Cnpy4, Cnst, Commd1, Cplx1, Crhbp, Csk, Csnk2a1, Csrp3, Cyld, Dab2, Dag1, Dlg1, Dpp10, Dpp6, Dsg1, Efcab7, Egfr, Eif4g1,
Epb41, Epb41l1, Epb41l2, Epb41l3, Epha2, Epha3, Epm2a, Exoc4, Ezr, Gabarap, Gbp1, Ghsr, Gnai1, Gpc4, Gpc6, Gper1, Gpsm2, Grip1, Gripap1, Grk2, Grm1, Gsk3b, Hectd1, Hras, Ift27,
Ins2, Iqsec2, Itga3, Itgb1, Kalrn, Kcnj11, Kif2c, Kif5b, Ldlrap1, Lgals3, Lrp1, Lrrc15, Lypd1, Lypla1, Lyplal1, Lztfl1, Magi2, Map2k1, Mest, Mir223, Mmp14, Mrap, Mrap2, Myo5a, Myo5b,
Myo5c, Nbea, Neto1, Neto2, Ngdn, Nhlrc1, Nkd2, Nrxn1, Numa1, Numb, Ogt, Olfm1, Pdpk1, Pgrmc1, Pias1, Picalm, Pid1, Pik3r1, Pik3r2, Pkdcc, Pkp1, Plk1, Pls1, Pparg, Ppfia1,
Ppp1r9b, Ppp2r5a, Prkaca, Prkci, Prkcz, Prnp, Ptpn9, Rab11a, Rab11fip2, Rab38, Rack1, Ramp3, Rangrf, Rap1a, Rapgef4, Rer1, Rhog, Rhoq, Sapcd2, Sfn, Sirt6, Snca, Sorbs1, Sptbn1, Sqstm1,
Stac, Stac2, Stac3, Stx3, Stx4, Tgfb1, Tmbim1, Tmed2, Tmem108, Tmem59, Tnf, Tnik, Traf6, Trem2, Vamp4, Vil1, Vps26b, Vps35, Vps4a, Vti1b, Wnk1, Wnk3, Wnk4, Wnt3a, Zdhhc2,
Zdhhc5, Zdhhc7

GO term: regulation of protein localization to cell periphery
Any process that modulates the frequency, rate or extent of protein localization to cell periphery.
Identifier: GO:1904375
Parent terms: is a regulation of protein localization
Regulates: regulates protein localization to cell periphery
Child terms with annotated genes: regulation of neurotransmitter receptor localization to postsynaptic specialization membrane (30); regulation of exocytic insertion of neurotransmitter receptor to postsynaptic membrane (2); regulation of protein localization to plasma membrane (128); regulation of protein localization to ciliary membrane (5); negative regulation of protein localization to cell periphery (40); positive regulation of protein localization to cell periphery (81); regulation of protein localization to basolateral plasma membrane (1); regulation of protein localization to cell cortex (8)
